Disease: Diamond-Blackfan anemia 1
Species: Rattus norvegicus
Database: Alliance of Genome Resources disease annotations
Description: A Diamond-Blackfan anemia that has material basis in heterozygous mutation in the RPS19 gene on chromosome 19q13.2.
Identifier: DOID:0111895
Synonyms: DBA1; RPS19-related Diamond-Blackfan anemia
Parent terms: is a autosomal dominant disease; is a Diamond-Blackfan anemia
Evidence codes: IEA electronic annotation

Associated genes (4):
- LOC120095010 (40S ribosomal protein S19-like): implicated via orthology, IEA based on RPS19 (Hsa)
- Rps19 (ribosomal protein S19): implicated via orthology, IEA based on RPS19 (Hsa)
- Rps19l1 (ribosomal protein S19-like 1): implicated via orthology, IEA based on RPS19 (Hsa)
- Rps19l3 (ribosomal protein S19-like 3): implicated via orthology, IEA based on RPS19 (Hsa)
